ERBB2 (Homo sapiens): relations recorded in MSigDB transcription factor motif sets

ERBB2 has its expression controlled by CEBPA; FOXF2; GATA3; HNF4A; IRF1; IRF7; IRF8; NF1; NR2F2; PAX5; PITX2; PPARA; STAT1; STAT2; TEAD1.